# GW-654652

Organism: Homo sapiens
Source: Probes & Drugs

Targets (4):
- ATM (ATM serine/threonine kinase): inhibitor; biochemical pActivity 6.64
- FLT4 (fms related receptor tyrosine kinase 4): inhibitor; biochemical pActivity 5.84
- STK10 (serine/threonine kinase 10): inhibitor; biochemical pActivity 5.64
- RIPK2 (receptor interacting serine/threonine kinase 2): inhibitor; biochemical pActivity 6.6
